# response to symbiont

Organism: Macaca mulatta
Source: Gene Ontology annotations
Aspect: biological process
Evidence codes: IEA electronic annotation

Any process that results in a change in state or activity of a cell or an organism (in terms of movement, secretion, enzyme production, gene expression, etc.) as a result of a stimulus from a symbiont, an organism living with an organism of a different species in close physical association. The symbiont is defined as the smaller of the organisms involved in a symbiotic interaction.

Genes annotated directly (1):
- LOC720405 (UDP-glucuronosyltransferase 2A2): involved in, IEA

Further genes annotated to more specific terms (2):
C4BPB SLC22A5

Identifier: GO:0009608
Parent terms: is a response to other organism
Child terms with annotated genes: response to symbiotic bacterium (2)
